autosomal dominant nonsyndromic deafness 89
Homo sapiens, Rat Genome Database disease ontology annotations

An autosomal dominant nonsyndromic deafness that has material basis in heterozygous mutation in the ATOH1 gene on chromosome 4q22.

Identifier: DOID:0070612
Synonyms: ATOH1-RELATED CONDITION; Deafness, autosomal dominant 89; DFNA89; HEARING LOSS, AUTOSOMAL DOMINANT 89
Parent terms: is a autosomal dominant nonsyndromic deafness
Evidence codes: IAGP association of genotype and phenotype

Genes annotated directly (1):
- ATOH1 (atonal bHLH transcription factor 1): IAGP from ClinVar; IAGP from OMIM
